Organism: Homo sapiens
Source: Harmonizome dataset COMPARTMENTS Text-mining Protein Localization Evidence Scores 2025
Set type: cellular component
Association: protein-cellular component associations from automated text-mining of biomedical literature
Measurement: association by text-mining

Genes (500):
SASS6, PLK4, CEP135, STIL, CPAP, CEP152, CCP110, POC5, CEP192, CEP63, CEP295, CEP120, CEP164, CNTROB, PCNT, POC1B, CETN2, DEUP1, NIN, CDK5RAP2, PLK1, CROCC, CETN1, CNTLN, RTTN,
SPICE1, CEP85, ESPL1, CEP57, FBXW5, CEP44, CEP97, CEP170, CETN3, GATD3, PPP1R35, NEK2, TUBE1, CEP250, OFD1, TUBD1, CEP76, C2CD3, ODF2, CEP83, NEDD1, CEP57L1, CEP350, PLK2, CDK2,
NEURL4, CDC20B, CEP131, CEP290, CEP89, CDK1, WDR62, SCLT1, CEP162, MCIDAS, BLOC1S2, WDR90, CNTRL, LRRC45, KIAA0586, PIBF1, CCDC78, ARL13B, POC1A, CEP128, CCNA1, SFI1, CCNA2, CCDC120, TUBGCP6,
CCNO, LRRCC1, FAM161A, KIF11, CCDC14, TEDC1, CBY1, NINL, ASPM, KIAA0753, FOXJ1, CEP20, IFT88, BTRC, TTBK2, CCDC68, AURKA, TUBGCP3, CEP43, TRIM37, GMNC, TEDC2, KIF24, TP53, AKAP9,
USP28, E2F4, KIFC1, BBS4, CRTAC1, CEP72, ERC2, CCDC61, ABHD18, NPM1, AURKB, CCNB1, TUBGCP4, NUMA1, GORAB, USP33, CDC20, MYC, TUBGCP2, FBXO5, CC2D2A, ECT2, CKAP5, PTTG2, RAB3IP,
CEP85L, ALMS1, SKP1, MZT1, KLF14, NPHP4, MCPH1, HAUS6, TUBG1, KATNB1, CHEK1, CIMAP3, RAB8A, NDE1, KIZ, KIF2A, IFT20, PTTG1, SSX2IP, CCNL2, AMIGO3, VPS72, CCDC57, SPATC1, SLCO6A1,
MFSD8, PLK3, DCTN1, CDC25B, CEP104, NEK6, CFAP53, SPAG5, INVS, TACC3, RPGRIP1L, ELAC1, ZNF335, INTU, EHD1, SGO1, TBCD, CEP70, TUBGCP5, ANKRD26, MKS1, CEP19, DYNLT1, MPHOSPH9, CUL1,
TUB, CDC25C, FOXN4, LRRC43, CCDC13, GPRASP2, TENT5C, BEND2, CCNF, MAPRE3, ZMYND10, TMEM67, CENPF, BRCA1, NEDD9, CDC6, GAS2L1, DNAAF5, AGBL5, AHI1, CHEK2, CCDC18, PIDD1, PCM1, INCENP,
SAXO6, KIF3A, HAUS1, ATP5IF1, E2F5, IFT52, ARHGEF10, NANOGP8, RFX2, ODF1, ANKRD60, CALM3, FBF1, LBX1, HAUS8, CDK6, KIF3B, CEP126, CEP78, H2BC21, FZR1, DCAF1, TPX2, ZNF207, CCDC88C,
TP53BP1, STK24, CCDC102B, PCNA, GAPDH, SHH, TUBB2A, PHF7, CALML4, CALML6, CALML5, CALML3, WEE1, MTO1, PLK5, H3-7, CCDC66, H3C13, H3-5, H3-4, NRDE2, B9D1, H3C7, H3-3B, CDK4,
TMEM107, FAT4, SPMIP10, RAB11A, MYCBP2, IFT27, CDT1, BUB1, LGALS4, SSTR3, SMOX, DVL2, DNAAF11, BICD2, DYRK3, IFT172, BUB1B, DNAH11, CLASP1, NME7, EVI5, PPP1CC, RHOA, DYNLRB2, FAM181A,
TRAPPC14, NDC80, RFX1, H2BK1, FBXO43, H2BW2, H2BW1, CSPP1, H2BC12L, DYNLL1, OLA1, H2BC13, H2BC18, H2BC14, H2BC9, H2BC17, H2BC26, ARHGEF28, ANKRD6, MYO5A, H2BC15, CC2D1A, H2BC11, DYDC1, H2BC3,
H2BC12, CRADD, H2BC4, H2BC1, MAP4, CCDC39, H2BC5, SP6, TNKS, MORN1, UNC119, HYDIN, CEP112, NDEL1, EFHC1, USP9X, HYLS1, CENPE, MICALL1, AURKC, CTNNB1, NEK7, PPA1, KCTD17, CELSR2,
CACNA2D4, ORC6, TMEM216, PXDNL, PXDN, TRAIP, DNAH5, RBM14-RBM4, ATM, FBXW7, CDK5, SDCCAG8, L1CAM, CCDC77, SPAG6, HOOK2, SPAG1, ENKD1, MCM5, TCTN1, TTC21B, MCCC1, BBS1, CELSR1, TESK1,
AMIGO2, PYDC1, CCND1, TPP2, SPEF1, RSPH4A, PPP1CA, CDPF1, ZER1, SLC5A11, PPP1R7, KIF7, SUN1, CASP2, POTEF, HERC2, HES7, NEK9, FUZ, EGF, PIEZO1, PMCH, CEP55, ARL3, VANGL2,
GLI1, RMDN1, TERT, MDM2, AFG2A, KIF19, PHC3, DZANK1, PRPF8, TUBB4B, WBP11, NUDC, LATS2, VDAC3, DYNC1H1, KAT7, DLGAP5, TUBB, KAT2A, PHC1, CCDC40, KATNBL1, ERMARD, TTC23, TJP1,
NPHP3, DNAH9, NCAPD2, SNRPD2, PTCH1, ORC4, XPC, CSAG1, CAMSAP3, NDUFAB1, CENPU, TTLL10, TSGA10, UXT, CCDC12, TENT5B, SRPK2, TP73, SERPINE2, WDR19, CENATAC, ATAD5, DYRK1A, HMMR, CPEB2,
IDS, DONSON, NCAPH, AMIGO1, WDR35, CINP, TMEM231, TTLL1, DZIP1, RAB6A, TTLL6, CBY2, ODF2L, SPOUT1, TMC6, ROCK2, MT1E, TBR1, TENT5D, RILPL1, RPGR, BIRC5, SUFU, RAD21, CDKN2A,
CDKN1B, CLIP1, MARK4, NCOA6, YWHAG, CPEB4, KIF17, GOLPH3, CCNB2, CDK11B, CDC5L, PHGDH, LGALS3BP, SPATA6, CPEB3, MZT2A, ELSPBP1, HAUS4, TUBB6, MYH14, RSPH6A, EML1, RAB34, B9D2, EFCAB7,
PRKD2, SAV1, ANKLE2, KIFAP3, TTK, KNL1, IFT140, TXNDC15, TCHP, MN1, XRCC4, PRICKLE2, NEK1, IDUA, CFAP47, DNAI1, SAT2, BICD1, NOTO, FBH1, KIF14, ADCY8, COPB2, FOXR1, STMN1

Gene set: Procentriole
Link: http://amigo.geneontology.org/amigo/term/GO:0120098
